Organism: Homo sapiens
Source: Orphanet rare diseases and associated genes

Associated genes (2):
- RBCK1 (RANBP2-type and C3HC4-type zinc finger containing 1): disease-causing germline mutation(s) (loss of function), PMID:23104095
- RNF31 (ring finger protein 31): disease-causing germline mutation(s), PMID:26008899

Disease: Autoinflammatory syndrome with pyogenic bacterial infection and amylopectinosis
A rare, genetic, mixed autoinflammatory and autoimmune syndrome characterized by chronic systemic autoinflammation (presenting as recurrent fever in the neonatal or infantile period) and combined immunodeficiency (manifesting as recurrent viral and invasive bacterial infections). Muscular amylopectinosis may be subclinical or be complicated by myopathy/cardiomyopathy.
Identifier: ORPHA:329173
Parent terms: is a Rare immune disease with inflammatory bowel disease; is a Syndrome with combined immunodeficiency; is a Mixed autoinflammatory and autoimmune syndrome
